# mitotic spindle organization (GO:0007052)

Organism: Mus musculus
Source: miEAA, GO Annotations indirect mature

microRNAs (50):
mmu-miR-1192 mmu-miR-1195 mmu-miR-1199-5p mmu-miR-124-3p mmu-miR-132-3p mmu-miR-136-5p mmu-miR-138-5p mmu-miR-149-5p mmu-miR-15a-5p mmu-miR-17-5p mmu-miR-181a-5p mmu-miR-1896 mmu-miR-199a-5p mmu-miR-204-5p mmu-miR-205-5p mmu-miR-22-3p mmu-miR-223-3p mmu-miR-24-3p mmu-miR-290a-5p mmu-miR-292a-5p mmu-miR-298-5p mmu-miR-301b-3p mmu-miR-3064-5p mmu-miR-3082-5p mmu-miR-3085-3p
mmu-miR-3087-3p mmu-miR-3089-5p mmu-miR-30e-5p mmu-miR-3106-5p mmu-miR-3113-5p mmu-miR-324-3p mmu-miR-328-3p mmu-miR-340-5p mmu-miR-3470b mmu-miR-362-5p mmu-miR-363-5p mmu-miR-377-3p mmu-miR-495-3p mmu-miR-5101 mmu-miR-5110 mmu-miR-5119 mmu-miR-5135 mmu-miR-541-5p mmu-miR-546 mmu-miR-669f-3p mmu-miR-677-5p mmu-miR-706 mmu-miR-709 mmu-miR-7b-5p mmu-miR-9-5p
